Organism: Macaca mulatta
Source: Gene Ontology annotations
Aspect: biological process
Evidence codes: IBA biological aspect of ancestor; IEA electronic annotation

Genes annotated directly (6):
- CYBA (cytochrome b-245 alpha chain): involved in, IEA; IBA
- CYBB (cytochrome b-245 beta chain): involved in, IEA; IBA
- NCF4 (neutrophil cytosolic factor 4): involved in, IEA; IBA
- PRG3 (proteoglycan 3, pro eosinophil major basic protein 2): involved in, IEA
- RAC2 (Rac family small GTPase 2): involved in, IEA
- TAFA4 (TAFA chemokine like family member 4): involved in, IEA

Genes annotated directly: involved in, IBA; IEA (5):
NCF1 NCF2 NOX1 NOX4 NOX5

Genes annotated directly: involved in, IBA (7):
DUOX1, DUOX2, NOX3, NOXA1, NOXO1, SH3PXD2A, SH3PXD2B

GO term: superoxide anion generation
The enzymatic generation of superoxide, the superoxide anion O2- (superoxide free radical), or any compound containing this species, by a cell in response to environmental stress, thereby mediating the activation of various stress-inducible signaling pathways.
Identifier: GO:0042554
Synonyms: superoxide release
Parent terms: is a superoxide metabolic process
